# GID complex

Organism: Homo sapiens
Source: Harmonizome dataset CM4AI U2OS Cell Map Protein Localization Assemblies
Set type: biological term
Association: protein-biological term associations from integrated AP-MS interactions and IF imaging
Measurement: association by data aggregation

A protein complex with ubiquitin ligase activity that is involved in proteasomal degradation of fructose-1,6-bisphosphatase (FBPase) and phosphoenolpyruvate carboxykinase during the transition from gluconeogenic to glycolytic growth conditions. In S. cerevisiae, the GID (Glucose Induced degradation Deficient) complex consists of Vid30p, Rmd5p, Vid24p, Vid28p, Gid7p, Gid8p, and Fyv10p. (Gene Ontology, GO_0034657)

Genes (7):
AURKAIP1, CRIPTO3, GID4, GLIPR1L2, MAEA, WDR26, YPEL5
